Disease: congenital disorder of deglycosylation 1
Species: Rattus norvegicus
Database: Alliance of Genome Resources disease annotations
Description: A carbohydrate metabolic disorder that is characterized by global developmental delay, hypotonia, abnormal involuntary movements, and alacrima or poor tear production and that has material basis in homozygous or compound heterozygous mutation in the NGLY1 gene on chromosome 3p24.
Identifier: DOID:0060728
Synonyms: CDDG; CDDG1; deficiency of N-glycanase 1; NGLY1-CDDG; NGLY1-deficiency; NGLY1-related condition
Parent terms: is a autosomal recessive disease; is a congenital disorder of deglycosylation
Evidence codes: IEA electronic annotation; IMP mutant phenotype

Associated genes (1):
- Ngly1 (N-glycanase 1): implicated, IMP PMID:32259258; IMP (Ngly1<em1Ta>) PMID:32259258 | implicated via orthology, IEA based on NGLY1 (Hsa), PNG1 (Sce), Pngl (Dme)
